ZNF761 (zinc finger protein 761)
Homo sapiens, ChEA3 tissue library, retina

Content: genes co-expressed with the factor in samples of this tissue

Co-expressed genes (300):
ZNF440 NPIPB11 SRRM1P3 ZNF345 DEFB129 MTND1P35 MTND2P39 MTND4P33 MTND5P7 MTCYBP3 MTCO3P5 IPCEF1 RP11-1217F2.19 MTCYBP11 MTND2P31 BEND2 RP11-722G7.1 MTCO2P17 UGT3A1 TEKT3 MMP20 BNIP3P37 CDC27P3 MTND3P7 RP11-331O9.2
PTPN7 RP11-313I2.7 HSPD1P3 CFAP97D1 MTATP6P13 RP11-304C12.4 HNRNPA3P11 MTND2P15 MTND6P10 ARGFXP2 MTND4P27 RP11-461G12.2 OR10Q2P MTND4P17 AC115115.4 PDLIM1P2 TRPV5 PARP11 HSPA8P13 SLC5A12 KIR2DL1 ADAM2 OR51H1 FPR2 MTCO3P42
TRIM60P19 TNFSF14 C8A AC015922.5 MTND3P3 AKAP3 OR4C7P RP11-77H9.1 RP11-463C8.5 TAS2R40 RPS2P45 SPIN2A OR5BE1P IGHV3OR15-7 MTCYBP12 RP11-266L9.1 GPR156 MTCO2P24 EXD1 IGHV1-12 RP11-178C3.6 OR7E121P RP11-864N7.1 RP11-69H7.2 RP11-46I8.1
DNM1P34 TMPRSS6 AC107081.1 LY6G6C RP11-696N14.3 TPRG1 RP11-328C8.2 RP11-114H24.2 FOXI2 TRAV9-2 HSD3B1 TMED11P TRIM51FP TRBV14 RP11-1016B18.1 RP11-344N17.15 TMPRSS15 CCR5 CTD-2126E3.5 OR2B11 PTCHD1 CTD-3105H18.14 RP11-449H3.1 RP11-548K12.2 RP11-726G23.12
DMC1 AKAP17BP POTEB3 AC113618.2 ADAM18 HNRNPA3P9 OOSP2 ANTXRL AC140725.7 MTND1P4 CAGE1 OR4A5 SEMG2 CLCN1 KLK4 MTND4LP3 RP11-548K12.1 RP11-511P7.4 OR5AM1P MTND2P9 MTND4P26 RP11-146P2.1 PATE3 AC005077.8 CYP3A43
KYNUP3 ACSM1 SLC7A9 AC004019.10 OR7E106P MS4A1 RP11-510I21.1 IQCF5 IGHVII-20-3 MTND4LP10 SPATA31C1 FAM9B RP11-401E5.2 GEMIN6 OR4K3 CASP1P2 MTCO2P8 LRRC37A11P KLK14 FAM227B CSTL1 OR7E62P ZNF566 MTCO2P9 KLHL2P1
MTND2P22 GPR139 CABYRP1 TEX38 NLRP12 VIL1 CXorf51B MTND3P2 ACSM4 SUN5 CYP2G1P GFRAL RP4-614C10.3 SPATA31D3 IL2RB BPIFA3 TXNDC2 MTND6P2 MTND3P25 RSL24D1P2 ZFP82 RP1-92C4.1 AC007204.3 RP11-189G24.2 MTND4LP2
RP11-15B24.5 IGLV2-11 TRAV8-7 TBC1D21 BP-2189O9.2 AC115283.1 ANP32D FCRL4 MTND1P9 CTB-95D12.1 CD200R1L GLULP3 AC010967.1 LA16C-60G3.7 MYBPC2 SLC15A5 ICOS CASP5 FTLP6 MTND6P5 A1CF SPINK8 HNRNPA3P2 TRPC6P1 RP11-101E19.7
OR4A2P ACSM3 IL17A MTND4P10 IGKV2D-30 OR6X1 LUZP4P1 USP17L15 DDX3P3 MTCO2P18 CYP2AB1P SPATA31G1 OR2M7 ITPRID1 IGKV1D-37 AIF1 CUBNP2 TERB1 IGLV2-14 KRTAP21-4P RP11-79M21.3 C11orf40 CYP2A6 RP11-568G20.2 NBPF6
CTD-3051L14.14 MTND4P30 AC097499.2 RP11-760D2.13 NF1P10 GOLGA6D RP11-226P1.1 CYP2C18 ZNF479 F9 AC016629.7 RP11-526D8.7 MTCO2P1 RPL34P3 LRRC53 CYLC1 TNFSF8 TRIM43CP RP11-163O19.16 OR7A10 GOLGA6A RP11-284B18.3 MIOX NPIPB6 KIR2DS2
DNAJB7 MAGEA9B FAM27D1 RP11-30P21.2 SSX4 SSX4B RP11-1113L8.6 PIK3R6 OR11H13P SMG1P7 RP11-1109M24.14 MTCO1P22 MTND4LP22 C16orf46 AC009480.4 OR1J1 SFT2D3 TSGA13 KLK1 SLC28A1 XAGE2 MTCO1P9 RP11-812E19.13 EFCAB8 GRIP2
IGKV5-2 TRIM66 LINC03041 CTD-2160D9.1 PRAMEF32P RP11-81A1.8 SLC15A1 SPACA5 AKR1B10P2 CD1B RP11-169K17.2 MYO5BP1 ALLC CCL19 IGHVII-23-1 OR2L3 RP13-644M16.3 NPC1L1 IGHV3OR16-10 EEF1GP6 RTL9 NF1P6 OR6P1 RP11-365P13.6 NF1P4
